Disease: polycystic kidney disease 8
Species: Homo sapiens
Database: Alliance of Genome Resources disease annotations
Description: An autosomal dominant polycystic kidney disease that is characterized by enlarged kidneys, arterial hypertension, and kidney failure and that has material basis in heterozygous mutation in the NEK8 gene on chromosome 17q11.
Identifier: DOID:0051081
Synonyms: PKD8
Parent terms: is a autosomal dominant polycystic kidney disease
Evidence codes: IAGP association of genotype and phenotype

Associated genes (1):
- NEK8 (NIMA related kinase 8): implicated, IAGP
